Organism: Xenopus laevis
Source: Gene Ontology annotations
Aspect: molecular function
Evidence codes: IEA electronic annotation; ISS sequence or structural similarity

Genes annotated directly (2):
- fech.L: enables, IEA; ISS
- fech.S: enables, IEA

GO term: protoporphyrin ferrochelatase activity
Catalysis of the reaction: heme B (protoheme) + H+ = Fe(2+) + protoporphyrin IX.
Identifier: GO:0004325
Synonyms: ferro-protoporphyrin chelatase activity; protoheme ferro-lyase (protoporphyrin-forming); protoheme ferro-lyase activity; protoheme ferrolyase activity
Parent terms: is a lyase activity
